Organism: Homo sapiens
Source: Harmonizome dataset GO Biological Process Annotations 2015
Set type: biological process

Genes (15):
PAX6, ABL2, ABL1, STAT3, VIM, SHH, HES5, PLPP3, EIF2B5, SOX6, NFIX, GFAP, S100B, NKX2-2, NOTCH1

Gene list: astrocyte differentiation
The process in which a relatively unspecialized cell acquires the specialized features of an astrocyte. An astrocyte is the most abundant type of glial cell. Astrocytes provide support for neurons and regulate the environment in which they function. (Gene Ontology, GO_0048708)
Link: http://amigo.geneontology.org/amigo/term/GO:0048708
